# Neuroendocrine tumor of stomach

Organism: Homo sapiens
Source: Orphanet rare diseases and associated genes

A rare subtype of neuroendocrine neoplasm, arising from enterochromaffin-like cells in the stomach, with a variable clinical presentation, disease course and prognosis, depending on the disease type and histological grade. Most patients are asymptomatic, with diagnosis usually occurring incidentally during gastroscopy, however, symptoms of dyspepsia, anemia, pain, weight loss and gastrointestinal bleeding can be observed. Association with Zollinger-Ellison syndrome and multiple endocrine neoplasia type I has been reported.

Associated genes (1):
- ATRX (ATRX chromatin remodeler): candidate gene tested, (not yet assessed) PMID:26026117

Identifier: ORPHA:100075
Parent terms: is a Rare epithelial tumor of stomach; is a Gastroenteric neuroendocrine neoplasm
